# profiles

Organism: Homo sapiens
Source: Harmonizome dataset GeneRIF Biological Term Annotations
Set type: biological term
Association: gene-biological term associations from literature-supported statements describing functions of genes
Measurement: association by literature curation

Genes (356):
AANAT, ABCB1, ABCG2, ACTN4, ADAMTS13, ADARB2, ADIPOQ, ADRB2, AGO1, AGO2, AIF1, ALDH2, APOA1, APOA5, APOB, APOBEC3F, APOBEC3G, APOC3, APOE, APOH, APP, ARHGAP20, ATG5, ATP1A1, ATP1A2,
ATP1A3, ATP2A3, ATP6V0A2, BCHE, BCL6, BDNF, BHLHE41, BIRC5, BMI1, BMP6, BRAF, BRCA1, BRCA2, C3, C4A, C4B, C5AR1, CALCA, CAV1, CCK, CCL2, CCNA2, CCND1, CCND2, CCR2,
CCR5, CD14, CD209, CD28, CD2AP, CD34, CD40, CD80, CD86, CDKN1B, CDKN2A, CEBPA, CEBPB, CEBPE, CETP, CFAP91, CFH, CGB3, CHD5, CLEC4M, COL16A1, COMT, CRP, CRTC1, CSF1,
CSF2, CSTF2, CSTF2T, CTLA4, CTNNB1, CTNND1, CTSB, CXADR, CXCL12, CXCL8, CXCR2, CXCR4, CYBA, CYP17A1, CYP1A2, CYP26A1, CYP2C19, CYP2C9, CYP2D6, DAOA, DAOA-AS1, DBN1, DCT, DEFB1, DEFB103B,
DEFB4A, DEFT1P2, DICER1, DKK1, DLK1, DNMT3A, DRD1, DRD5, DROSHA, E2F1, EGFR, EHMT1, EMP3, EP300, EPHB4, EPHB6, ERBB2, ERCC5, ERVW-1, ESR1, ESRRA, FA2H, FADS1, FADS2, FCER1A,
FCGR1A, FCGR2A, FFAR4, FGF1, FGF21, FH, FLG, FLNA, FN1, FOLH1, FTO, G0S2, GATA1, GFPT1, GH1, GHRL, GLI1, GLS, GNLY, GPC3, GRN, GSTM1, GSTP1, GSTT1, GUCA1A,
H19, HARS1, HBB, HCRT, HDLBP, HIF1A, HK3, HLA-B, HLA-DQB1, HMGA1, HMGA2, HNF1A, HTR2A, HTRA1, ICAM1, ICOS, IDH1, IFNG, IGF1R, IGF2, IGFBP3, IGHV4-34, IKZF1, IKZF2, IL10,
IL13, IL1B, IL23R, IL34, IL4, IL6, INHBB, INS, IRF4, ITGA7, KCNA1, KDM5B, KLK3, KLK4, KMT2A, KPNA2, KRT18, KRT19, KRT8, LCAT, LDLR, LEP, LGALS1, LGALS3, LIN28B,
LIPC, LOC643387, LOXL1, LPL, LRRK2, LYVE1, MAML1, MAML2, MAOA, MAP3K8, MAPK1, MBD1, MECP2, MIF, MIR132, MIR145, MIR146B, MIR155, MIR21, MIR221, MIR24-1, MIR31, MIR34A, MIR95, MIR96,
MLH1, MME, MMP1, MMP14, MMP2, MMP3, MMP7, MMP9, MTHFR, MTTP, MUC1, MUC2, MUC5AC, MYB, MYC, MYCBP, MYCN, NAE1, NAMPT, NCAM1, NFE2L2, NFKB1, NFKB2, NHERF1, NLRP1,
NLRP3, NPC1L1, NPHS2, NPM1, NPPB, NPR3, NR3C1, NUAK2, OXTR, PCA3, PCSK2, PDCD5, PDGFB, PDPK1, PEBP1, PGF, PGR, PLAG1, PODXL, PON1, POU5F1, PPARA, PPARD, PPARG, PPP2R5C,
PRKCA, PRNP, PROM1, PSEN1, PSMB8, PTCH1, PTPN22, PYCARD, RAB5A, RAB7A, RAF1, RARB, RASSF1, RB1, RBL2, RECK, RET, RHD, RPS27A, RUNX3, S100A9, SATB1, SERPINB2, SERPINE1, SFRP1,
SHH, SKI, SLC22A5, SLC6A2, SLC6A4, SLCO1A2, SMAD2, SMAD4, SMOC1, SMYD2, SNAP25, SOX2, SRD5A2, SREBF2, SSTR2, SSTR5, STAT1, STIM1, SYNPO, TAC1, TACR1, TCF7L2, TERT, TGFB1, TGFB2,
TGFB3, TGFBR2, THRB, TIMP1, TIMP2, TLR2, TLR4, TLR7, TLR9, TMEM132D, TNF, TNFRSF10D, TNFRSF1A, TP53, TP63, TP73, TPH1, TSC1, TSC2, TTR, UCHL1, UCP1, UMOD, URGCP, VDR,
VEGFA, VKORC1, VWF, XPA, ZFHX3, ZFPM1
